HOXB4 (homeobox B4)
Homo sapiens, ChEA3 tissue library, heart

Content: genes co-expressed with the factor in samples of this tissue

Co-expressed genes (300):
RP11-894J14.5 GABRA2 HNRNPA3P7 GALNT6 EEF1DP4 RP11-1109M24.13 CENPL RP11-321N4.5 GRAP2 MTFR2 VRK1 GCNT4 PAK6 TRMT5 MUC16 PDE8B DAND5 KCNV1 IQCB1 AARS2 KAT8 ZNF385D ANAPC4 METTL16 PLA2G6
C3orf38 ZBTB11 RPAP1 CES3 C1RL PPP2R1B METTL3 AP1G2 PLEKHA8 HIRA SETD1B HMG20A MOB3A SPINDOC ZDHHC2 IFNGR2 SPATS2 ZNF672 CHML DEF8 SLC30A4 ANKS6 ADGRE5 NFATC4 MAPRE1
DESI1 YTHDF2 SHE PELP1 SIPA1 MAP3K11 PRPF31 TSG101 TRIM2 MON2 GTF2I CHFR DNAJC5 EVI5 ARL1 ANPEP LARP4 DHX33 UQCC1 KLF13 YPEL5 CPNE1 TCF25 SRSF8 IGF2BP3
SETSIP DYM UBA2 MARK3 DOCK5 UBXN4 HRC ROBO1 CUL3 CAPN1 CLOCK CA1 NPM1P25 TMX3 ZBTB37 RALY NPM1P33 E2F4 ATXN2L PDCD6IP NPIPA1 IRS4 MAGT1 RC3H2 ARIH1
PHF3 TUBB2A SMARCA5 CKAP4 CCT6A LDLR SRSF11 NGRN RBBP7 CLK1 MAVS GNL3 NOP56 PRKCSH AFF4 ARHGAP35 TUBB1 PARP1 IFRD1 SEC11A SFXN2 TAF1D GADD45B KDM5B EIF2S3
ZMYM2 NDUFAB1 SOX4 NAE1 TMEM107 APOB GRID2 EIF5B EHMT1 TMC5 RPL17 VCAM1 FASN KPNB1 UBAP2 HINT3 PHB2 ABCB7 NPM1P14 EIF4A1 RPL19 PRRC2B SIAE C3orf62 RPL4
FKBP1A CCAR1 ILF3 ERICH3 TRIM28 RPL23A CYP3A5 EPB41 RPL32 MTPN DAXX UVRAG DDX3X VN1R104P OTOP3 CRCT1 UGT2B25P OR4C10P OR4C9P SEPTIN11 LSP1P2 USP9YP13 CWH43 RP11-69A21.2 RP11-351O2.2
IGHJ2 OR5AK1P TMPRSS11F RP11-203P23.2 FCAMR AC087499.9 OR10R2 ATP5MC3 OR56A3 RETNLB TTTY25P UGT2B26P CH17-53B9.4 RP11-215A19.2 OR13Z2P OR4A46P NXF4 TP53TG3GP RP11-588H23.5 RPL13 TRBV11-1 RP13-52K8.1 AC008694.3 HSD3BP2 RP11-735A19.2
OR10J7P OR10G2 CCNL1 FCF1P4 OR7H2P LCE2C KRASP1 OR5H7P OR1D5 OFD1P5Y RP11-578C11.2 RP11-472G23.3 RP11-146D12.6 RP11-327I22.3 RP11-388E23.3 PRYP6 OR1P1 OR7E10P MRGPRX4 KRT8P28 KLK9 RP11-96L14.8 COX7BP1 RP11-513O17.1 XKRYP6
ABCD1P4 VN1R34P VN1R37P TMEM247 CYP2G2P AC003958.1 KRT41P RP11-481L19.2 OR56A1 RP11-402L1.12 RPL32P9 OR1D3P OR10D1P CRYZP2 RPA2P3 AC073135.4 OR3A5P RP11-360D2.1 HMGN2P24 RPSAP65 AC064853.3 GJA8 CALML5 BRWD1P2 RP11-753G20.2
GEMIN8P3 PTGES3 RP11-112J1.3 FAM166AP3 CYP4F23P SLC2A1 POM121L4P HNRNPU FAM236A RP1-72E17.2 USP17L24 USP17L25 USP17L26 VN1R76P RP11-569A2.2 RPL27A RP11-296I10.5 MRPL35P1 FGFR3P5 OR56A7P RP11-51L5.3 HMGN2P9 OR5H6 RP11-955H22.2 CTD-2302A16.2
RP11-576N17.2 CKS1BP6 CEACAM18 PRDX3P3 U82670.9 UGP2 AKIRIN1P1 WASF1P1 RP11-502M1.1 RP11-23J9.3 AC083855.5 UGT2B24P RP11-459D22.1 AC131056.6 RP13-461N9.2 RP11-293F5.8 OR52P2P ZNF75A SRPK2P1 IGHV3-6 OR5AN2P TULP3P1 ATP5MGP5 RP11-959F10.5 AC006335.2
